positive regulation of reciprocal meiotic recombination
Rattus norvegicus, Gene Ontology annotations

Any process that increases the frequency, rate or extent of recombination during meiosis. Reciprocal meiotic recombination is the cell cycle process in which double strand breaks are formed and repaired through a double Holliday junction intermediate.

Identifier: GO:0010845
Parent terms: is a regulation of reciprocal meiotic recombination; is a positive regulation of meiotic nuclear division; is a positive regulation of DNA recombination
Regulates: positively regulates reciprocal meiotic recombination
Aspect: biological process
Evidence codes: IBA biological aspect of ancestor; IEA electronic annotation; ISO sequence orthology

Genes annotated directly (3):
- Prdm9 (PR/SET domain 9): acts upstream of or within, ISO | involved in, IBA; IEA
- Rad51ap1 (RAD51 associated protein 1): involved in, ISO
- Ube2b (ubiquitin-conjugating enzyme E2B): acts upstream of or within, ISO
